Organism: Danio rerio
Source: FishEnrichr library GO Biological Process 2018
Set type: genes annotated to a Gene Ontology biological process

Genes (51):
atp1a1a, axin1, bmpr2a, bmpr2b, cacnb2a, ccdc40, cct3, cdh2, chrd, col27a1a, col27a1b, col8a1a, crbn, cul4a, dharma, dlx3b, dlx4b, dnaaf1, dnaaf11, dzip1, epb41l5, fbn3, foxh1, foxi1, gsdmeb,
hoxa3a, hoxa4a, hoxb3a, hoxc3a, hoxc4a, hs6st2, mab21l2, mef2cb, mfap2, ndr2, noto, pard3ab, pkd2, plxnd1, s1pr2, sharpin, shha, shrprbck1r, sox10, spns2, tbx16, tbx5a, tbxta, tcf21, veph1,
wnt11

Set: embryonic organ morphogenesis (GO:0048562)
